# regulation of long-chain fatty acid import into cell

Organism: Sus scrofa
Source: Gene Ontology annotations
Aspect: biological process
Evidence codes: IEA electronic annotation

Any process that modulates the frequency, rate or extent of long-chain fatty acid import into a cell.

Genes annotated directly (1):
- EPRS1 (glutamyl-prolyl-tRNA synthetase 1): involved in, IEA

Further genes annotated to more specific terms (3):
- ACSL5 (acyl-CoA synthetase long chain family member 5)
- IRS2 (insulin receptor substrate 2)
- THBS1 (thrombospondin 1)

Identifier: GO:0140212
Parent terms: is a regulation of fatty acid transport
Regulates: regulates long-chain fatty acid import into cell
Child terms with annotated genes: regulation of long-chain fatty acid import across plasma membrane (3); negative regulation of long-chain fatty acid import into cell (2); positive regulation of long-chain fatty acid import into cell (1)
